negative regulation of cellular response to oxidative stress (GO:1900408)
Rattus norvegicus, miEAA, GO Annotations mature

microRNAs (2):
rno-miR-132-3p, rno-miR-132-5p
